Organism: Homo sapiens
Source: Harmonizome dataset GO Biological Process Annotations 2023
Set type: biological process
Association: gene-biological process associations from curated gene annotations
Measurement: association by literature curation

Genes (1):
- POU3F3 (POU class 3 homeobox 3)

Gene set: thick ascending limb development
The process whose specific outcome is the progression of the thick ascending limb over time, from its formation to the mature structure. The thick ascending limb is the last part of the loop of Henle. Its thick, mitochondria-rich epithelium characterizes the outer medulla, and is responsible for very avid active salt transport. At the macula densa, the thick ascending limb connects to the distal convoluted tubule. (Gene Ontology, GO_0072023)
Link: http://amigo.geneontology.org/amigo/term/GO_0072023
